Disease: 3-hydroxyisobutryl-CoA hydrolase deficiency
Species: Rattus norvegicus
Database: Rat Genome Database disease ontology annotations
Description: An amino acid metabolic disorder characterized by severely delayed psychomotor development, neurodegeneration, increased lactic acid, and brain lesions in the basal ganglia that has material basis in homozygous or compound heterozygous mutation in the HIBCH gene on chromosome 2q32.
Identifier: DOID:0060949
Synonyms: 3-hydroxyisobutyryl-CoA hydrolase deficiency; Beta-Hydroxyisobutyryl CoA Deacylase Deficiency; HIBCHD; HIBCH Deficiency; Methacrylic Acid Toxicity; Methacrylic Aciduria
Parent terms: is a autosomal recessive disease; is a Multiple Abnormalities; is a amino acid metabolic disorder
Evidence codes: ISO sequence orthology

Genes annotated directly (2):
- Hibch (3-hydroxyisobutyryl-CoA hydrolase): ISO from CTD; ISO from OMIM; ISO from ClinVar PMID:16199547
- Mafb (MAF bZIP transcription factor B): ISO from ClinVar PMID:25741868
